Organism: Homo sapiens
Source: Human Reference Atlas ASCT+B tables
Organ: allen brain
References: Bakken, Trygve E et al. 2021. “Comparative Cellular Analysis of Motor Cortex in Human, Marmoset and Mouse.” Nature 598 (7879): 111–19. https://doi.org/10.1038/s41586-021-03465-8.; https://doi.org/10.1038/s41586-021-03465-8

Gene markers (3):
ADAM33, NCKAP5, PRELID2

Cell type: Inh L1 PVALB SST ASIC4, allen brain
Located in: Primary motor cortex
